# PD227494

Organism: Homo sapiens
Source: Probes & Drugs

Targets (5):
- IRAK4 (interleukin 1 receptor associated kinase 4): biochemical pActivity 7.85
- SMARCA2 (SWI/SNF related BAF chromatin remodeling complex subunit ATPase 2): cellular pActivity 5.12
- RXFP1 (relaxin family peptide receptor 1): biochemical pActivity 5.1
- HSF1 (heat shock transcription factor 1): cellular pActivity 4.8
- MAPT (microtubule associated protein tau): biochemical pActivity 5.45
